Organism: Homo sapiens
Source: miEAA, GO Annotations indirect mature

microRNAs (12):
hsa-miR-4478 hsa-miR-92a-3p hsa-miR-92b-3p hsa-miR-26b-5p hsa-miR-4438 hsa-miR-3929 hsa-miR-203a-3p hsa-miR-5680 hsa-miR-222-3p hsa-miR-135b-3p hsa-miR-6806-5p hsa-miR-3674

microRNA set: positive regulation of dopamine biosynthetic process (GO:1903181)
